Phospholipid Transport (GO:0015914)
Homo sapiens, Enrichr library GO Biological Process 2026

Set type: genes annotated to a Gene Ontology biological process
Resource: http://www.geneontology.org/

Genes (72):
LDLR, OSBPL5, ATP9B, ATP8B4, ABCA12, APOA1, VAT1, ATP8A1, TRIAP1, SPNS1, PLTP, TIPE3, ABCB4, PRELID3A, CDC50A, APOC3, MTTP, OSBPL11, ATP11A, ATP9A, ANO5, ABCC1, APOC1, ABCA7, PRELID2,
ABCA4, ABCA1, ABCG1, ANO4, CPTP, PRELID3B, ATP10A, ANO3, ATP8B1, APOA5, ATP8A2, MFSD2A, OSBPL10, ABCB1, PRELID1, ATP11B, PCTP, OSBPL8, APOA4, ATP10D, OSBPL2, PITPNM1, APOE, ATP8B3, SCP2,
PITPNA, OSBPL6, OSBP, VAPA, PITPNB, SCARB1, PLA2G10, NME4, PITPNC1, APOA2, NPC2, VDAC2, ATP10B, OSBPL9, CDC50B, ABCA3, ATP8B2, APOC2, SCARB2, STARD7, ATP11C, SLC66A2
